Organism: Mus musculus
Source: MSigDB 2026.2.Mm, Mammalian Phenotype Ontology

Members (52):
Ranbp1, Wdfy3, Hydin, Hcn4, Cit, Fezf1, Wdr11, Lrp2, Sox11, Top2b, Chmp1a, Ptprs, Foxg1, Zfp423, Cul3, Kat6b, Ccdc39, Ebf3, Tbr1, Chd7, Id2, Nosip, Cdk5rap2, Sema3a, Dmrta2,
Tubb2b, Rpgrip1l, Prokr2, Foxj1, Ncam1, Nek1, Omp, Sh2d3c, Rora, Arx, Ccdc88a, Kif14, Dlx5, Svbp, Nr2e1, Prok2, Ctnnb1, Kifbp, Cnga2, Dscam, Arb2a, Emx2, Shh, Klf7, Matcap1,
Ebf2, Hesx1

Set: MP_SMALL_OLFACTORY_BULB
reduced size of the forebrain region that coordinates neuronal signaling involved in the perception of smell; it receives input from the sensory neurons and outputs to the olfactory cortex
Exact source: MP:0002741
